Stem Cell Bone Marrow Mouse
Mus musculus, Enrichr library CellMarker 2024

Set type: marker genes of a cell type
Resource: http://bio-bigdata.hrbmu.edu.cn/CellMarker/

Genes (77):
Adgrg1 Adgrl4 Aldoc Arid4a Atxn1 Basp1 Bgn Cd27 Cd274 Cd34 Cd74 Cd81 Cdhr4 Cish Clip3 Dapp1 Dkkl1 Dusp2 Epas1 Erln Fchsd2 Gabarapl1 Gcnt2 Gimap1 Gimap6
Grem1 Hacd4 Hoxb2 Ifitm1 Ifitm2 Ifitm3 Kit Krt18 Ldhb Lhcgr Lmo2 Lst1 Mcam Mecom Mllt3 Mpl Msi2 Mycn Myct1 Myl10 Nfe2 NR1I4 Osbpl1a P3h3 Pcp4l1
Pde4b Pdzk1ip1 Pglyrp2 Plaat3 Pnrc1 Procr Ptpn18 Ptprcap Rbpms Rbpms2 Rgs1 Rtp4 Shisa5 Sox2 Srgn Stxbp4 Tbxas1 Thy1 Tmem176a Tmem176b Tnip3 Txnip Uba7 Ube2l6 Wfdc2
Whamm Zfand5
